Organism: Homo sapiens
Source: GenCC gene-disease validity submissions

Genes (2):
- ITGA6 (integrin subunit alpha 6): strong (autosomal recessive, Genomics England PanelApp); strong (autosomal recessive, Labcorp Genetics (formerly Invitae)) PMID:9158140 PMID:9185503; supportive (autosomal recessive, Orphanet) PMID:9185503 PMID:20301336; strong (autosomal recessive, PanelApp Australia) PMID:9158140 PMID:27607025; 1 more
- ITGB4 (integrin subunit beta 4): definitive (autosomal recessive, Ambry Genetics); strong (autosomal recessive, Genomics England PanelApp); supportive (autosomal recessive, Orphanet) PMID:11328943 PMID:20301336; strong (autosomal recessive, G2P) PMID:7545057 PMID:10792571; 1 more

Disease: junctional epidermolysis bullosa with pyloric atresia
Identifier: MONDO:0009183
